Factor: ZMIZ1 (zinc finger MIZ-type containing 1) (part 2 of 2)
Species: Homo sapiens
Database: GTRD 20.06
Method: at least one ChIP-seq meta-cluster of the factor in the promoter, -1000 to +100 bp from the transcription start site

Bound genes, continued:
LAP3, LAPTM4A, LARP1, LARS2, LASP1, LATS1, LBH, LCA5, LCOR, LEMD2, LETMD1, LGR6, LHFPL5, LIAS, LIG1, LIMA1, LIMS1, LIN54, LIN9, LINC00052, LINC00240, LINC00467, LINC00620, LINC00656, LINC00667,
LINC00853, LINC00910, LINC00958, LINC00964, LINC01003, LINC01011, LINC01089, LINC01126, LINC01132, LINC01144, LINC01275, LINC01300, LINC01409, LINC01426, LINC01433, LINC01547, LINC01600, LINC01844, LINC01929, LINC01944, LINC02432, LINC02476, LINC02482, LINC02506, LINC02593,
LINC02613, LINC02772, LINC02777, LINC02863, LINC02901, LINC03023, LINGO1, LINS1, LIPT2, LIPT2-AS1, LITATS1, LMBR1, LMNA, LMNB1, LMNB1-DT, LMO4, LMTK2, LNC-LBCS, LNCMB1, LNCOC1, LNPK, LOC100129344, LOC100130357, LOC100287148, LOC100289230,
LOC100505942, LOC100507250, LOC100652758, LOC100996437, LOC100996660, LOC101928053, LOC105369167, LOC105370047, LOC105371773, LOC105372705, LOC105372738, LOC105375743, LOC105379327, LOC107984948, LOC124900179, LOC124900275, LOC124900305, LOC124901405, LOC124901582, LOC124902629, LOC124903031, LOC124903629, LOC124904631, LOC124904669, LOC124904695,
LOC124906348, LOC124906712, LOC388282, LONRF1, LRCH3, LRCH4, LRIF1, LRP10, LRP12, LRP2BP, LRP4-AS1, LRPAP1, LRPPRC, LRRC14, LRRC23, LRRC27, LRRC37A3, LRRC37B, LRRC41, LRRC46, LRRC47, LRRC51, LRRC59, LRRC71, LRSAM1,
LRWD1, LSM10, LSM14B, LSM5, LSM8, LSR, LTAP1, LTBP4, LUC7L, LUC7L2, LUCAT1, LY6G5C, LYL1, LYN, LYSMD3, LZIC, LZTR1, MACROD1, MACROH2A1, MAD1L1, MAD2L1BP, MAD2L2, MAEA, MAF1, MAFA,
MAFF, MAFG, MAFK, MAGEA12, MAK, MALAT1, MAML3, MAN1A1, MAN1A2, MAN2A2, MAN2C1, MAP1LC3B, MAP2K1, MAP3K11, MAP3K2, MAP3K5, MAP7D1, MAPK1, MAPK13, MAPK1IP1L, MAPK6, MAPK6-DT, MAPK8, MAPK8IP3, MAPKBP1,
MARCHF2, MARCHF6, MARCHF6-DT, MARCHF7, MARCHF8, MARF1, MARK4, MAST1, MAST2, MAT2A, MATCAP2, MAU2, MAX-AS1, MAZ, MBD3, MBD5, MBD6, MBNL1, MBOAT2, MBTPS2, MCAM, MCEE, MCM4, MCM9, MCOLN1,
MDC1, MDM2, ME1, MECOM, MED15, MED16, MED20, MED22, MED23, MED4, MED9, MEF2C-AS1, MEIS1, MEPCE, MESD, METAP2, Metazoa_SRP, METTL15, METTL25, METTL25B, METTL2A, METTL5, MFAP1, MFAP3, MFGE8,
MFN1, MFN2, MGAT1, MGAT2, MICAL2, MICAL3, MICALL2, MICB, MIDN, MIER1, MIF4GD, MIF4GD-DT, MIPEPP3, MIR1205, MIR1207, MIR1265, MIR1302-3, MIR130AHG, MIR142HG, MIR146B, MIR1538, MIR17HG, MIR191, MIR223HG, MIR22HG,
MIR3143, MIR3153, MIR3163, MIR3188, MIR3189, MIR3190, MIR320A, MIR3912, MIR4252, MIR4441, MIR4449, MIR4453HG, MIR4470, MIR4487, MIR4512, MIR4515, MIR4518, MIR4519, MIR4650-1, MIR4650-2, MIR4659B, MIR4690, MIR4706, MIR4727, MIR4729,
MIR4757, MIR4766, MIR5087, MIR5188, MIR5695, MIR607, MIR616, MIR7-3, MIR7-3HG, MIR7155, MIR762HG, MIR8089, MKKS, MKNK1, MKNK2, MKRN2, MKRN3, MLEC, MLST8, MLXIPL, MMADHC, MMP24OS, MOB1B, MOB4, MOCS3,
MPC2, MPDU1, MPHOSPH10, MPHOSPH9, MPIG6B, MPLKIP, MPV17, MRFAP1L2, MRM1, MRM2, MRPL1, MRPL10, MRPL12, MRPL14, MRPL15, MRPL17, MRPL18, MRPL20, MRPL20-AS1, MRPL21, MRPL24, MRPL35, MRPL39, MRPL40, MRPL53,
MRPL55, MRPL58, MRPS15, MRPS17, MRPS18A, MRPS18B, MRPS2, MRPS21, MRPS23, MRPS25, MRPS27, MRPS31P5, MRPS33, MRPS34, MRPS35, MRPS5, MRPS6, MRPS9, MRS2, MRTFA, MS4A3, MSH6, MST1, MTERF3, MTERF4,
MTF2, MTFR2, MTG1, MTHFD2, MTHFD2L, MTHFS, MTMR2, MTMR4, MTRES1, MTRF1L, MTRFR, MUL1, MXD1, MYBL2, MYCL-AS1, MYL12-AS1, MYL12A, MYL12B, MYL4, MYL5, MYLIP, MYO18A, MYO19, MYO9B, MYOM3,
MYSM1, N4BP3, NAA60, NABP1, NACC1, NADK, NAE1, NAGK, NAIF1, NAPA, NAPEPLD, NARF, NARF-AS2, NASP, NBN, NBPF1, NBPF25P, NCDN, NCK1, NCK1-DT, NCKAP1, NCOA4, NCOA5, NCOA7, NCSTN,
NDC1, NDE1, NDFIP1, NDOR1, NDUFA12, NDUFA13, NDUFA5, NDUFA6, NDUFA6-DT, NDUFA7, NDUFA9, NDUFAB1, NDUFAF1, NDUFAF3, NDUFAF4, NDUFB10, NDUFB5, NDUFB7, NDUFC1, NDUFC2, NDUFC2-KCTD14, NDUFS2, NDUFS3, NDUFS7, NDUFV1,
NDUFV1-DT, NDUFV3, NEAT1, NECAB3, NEK7, NELFA, NELFB, NET1, NEURL2, NFAT5, NFATC2IP, NFATC3, NFE2, NFE2L2, NFIX, NFKBIA, NFYC, NGLY1, NIBAN1, NICN1, NIFK, NIPA2, NIPAL3, NIPBL, NIPSNAP2,
NISCH, NKAIN1, NKIRAS1, NKTR, NLE1, NLN, NLRP1, NMD3, NME1, NME1-NME2, NMNAT1, NMRAL1, NNMT, NOB1, NOC4L, NOL10, NOL4L, NOL7, NOM1, NOP53, NORAD, NOXA1, NOXO1, NPAT, NPDC1,
NPL, NPLOC4, NPM1, NPPB, NPRL3, NPW, NQO1, NQO1-DT, NQO2, NQO2-AS1, NR1D2, NR1H2, NR1H3, NRARP, NRAS, NRAV, NRBF2, NRBP1, NRF1, NRIP1, NRIP3, NRIP3-DT, NSD3, NSFL1C, NSL1,
NUB1, NUCLEOLIN, NUDT1, NUDT18, NUDT4, NUDT9, NUFIP2, NUMA1, NUP107, NUP153, NUP188, NUP43, NUP98, NUS1, NUSAP1, NUTF2, NVL, NXF1, OARD1, OAT, OAZ1, OBSL1, ODAD1, OGA, OGFOD3,
OGG1, OGT, OIP5, OPA1, OPN3, ORAI1, ORC3, ORC5, ORMDL2, ORMDL3, OS9, OSBP2, OSBPL7, OTUB1, OTUD4, OTUD7B, OXA1L, OXA1L-DT, OXNAD1, OXSM, OXSR1, P2RX1, P2RX4, P2RX6, P3H1,
P4HA1, P4HB, PA2G4, PABIR2, PABPC1, PABPC4, PAFAH2, PAGR1, PAIP1, PAIP2, PALB2, PANK4, PAQR3, PARL, PARN, PARP1, PARP12, PARP2, PATL2, PBLD, PBX1, PBX1-AS1, PCBP1-AS1, PCBP2, PCCB,
PCED1B, PCF11, PCGF2, PCGF5, PCID2, PCLAF, PCMT1, PCNT, PCNX3, PCSK7, PCYT1A, PDCD5, PDCD6, PDCD6IP, PDE3B, PDE6D, PDE7A, PDGFRB, PDIA4, PDIA6, PDK1, PDPR2P, PDXK, PET100, PET117,
PEX1, PEX12, PEX14, PEX16, PEX6, PFDN4, PGAM5, PGAP2, PGBD4, PGD, PGRMC2, PHAX, PHC2, PHF1, PHF12, PHF14, PHF19, PHIP, PHLDA2, PHPT1, PHTF1, PI16, PIAS1, PIAS2, PIERCE1,
PIEZO1, PIGB, PIGBOS1, PIGG, PIGK, PIGL, PIGT, PIGW, PIH1D1, PIK3AP1, PIK3R2, PIK3R3, PIKFYVE, PIM1, PIM3, PIP4P2, PIPOX, PISD, PITHD1, PJA2, PJVK, PKD1L2, PKM, PKMYT1, PKN2,
PKP3, PLA2G15, PLA2G6, PLAAT5, PLAG1, PLAGL2, PLEKHG5, PLEKHM3, PLSCR2, PLVAP, PMPCB, PNCK, PNMT, PNN, PNP, PNPLA6, PNRC1, PNRC1-DT, POC1B-GALNT4, POFUT1, POFUT2, POFUT4, POGK, POLD3, POLD4,
POLDIP3, POLE, POLE2, POLE3, POLH, POLN, POLR1A, POLR2B, POLR2C, POLR2D, POLR2F-AS1, POLR2J4, POLR2L, POLR3A, POLR3D, POLR3GL, POM121, POMT1, POP4, POPDC2, POR, POU2F1, POU2F3, PPA2, PPARD,
PPDPF, PPFIA1, PPFIA3, PPHLN1, PPIA, PPID, PPIG, PPM1B, PPM1D, PPM1F, PPM1G, PPM1N, PPOX, PPP1CA, PPP1CC, PPP1R10, PPP1R12A, PPP1R14A, PPP1R14B, PPP1R15A, PPP1R15B, PPP1R18, PPP1R3B, PPP1R3E, PPP1R9B,
PPP2R1A, PPP2R5A, PPP2R5B, PPP3R1, PPP4C, PPP4R2, PPP6C, PPP6R1, PRAME, PRAME-AS, PRDM2, PRDM4, PRDX6, PREB, PRIMPOL, PRKAB1, PRKAG1, PRKCI, PRKCQ, PRKCQ-AS1, PRKCSH, PRKD1, PRKDC, PRKRA, PRMT7,
PROCA1, PRODHLP, PROSER2-AS1, PRP4K, PRPF18, PRPF4, PRPF40A, PRPF40B, PRPF6, PRPSAP1, PRR14, PRR3, PRR5, PRRT3, PRSS16, PRSS30P, PRXL2B, PSAP, PSAT1, PSCA, PSD3, PSMA1, PSMB7, PSMC2, PSMC3IP,
PSMD11, PSMD12, PSMD3, PSMD5, PSMD8, PSME4, PSMF1, PSMG2, PSMG4, PTBP1, PTCD1, PTCD2, PTCD3, PTDSS1, PTEN, PTGES3, PTGR3, PTMS, PTOV1, PTOV1-AS1, PTP4A2, PTPA, PTPMT1, PTPN18, PTPN2,
PTPN7, PTPRH, PTTG1IP, PUM2, PUS1, PUSL1, PXK, PXMP2, PXT1, PYGM, PYURF, QSER1, QSOX1, QTRT1, R3HCC1, R3HDM2, R3HDM2-DT, RAB11FIP1, RAB1A, RAB26, RAB27A, RAB32, RAB37, RAB3IL1, RAB40C,
RAB8A, RABEP2, RABGAP1L, RABGAP1L-DT, RABGEF1, RABGGTA, RAC3, RAD1, RAD23A, RAD51, RAD51-AS1, RAD54L, RAF1, RAG1, RALA, RALBP1, RALGDS, RAN, RANBP1, RANBP10, RANBP9, RAP1GAP, RAPGEF6, RARS2, RASA1,
RASAL2, RASAL2-AS1, RASGRP2, RASSF1, RASSF5, RBBP5, RBBP6, RBM17, RBM28, RBM39, RBM45, RBM48, RBMX, RBPJ, RBSN, RBX1, RCC1, RCC1L, RCE1, RCOR3, RDH10, RDH10-AS1, RECQL4, RELL1, RELT,
REPIN1, RERE, RESF1, REST, REV3L, REX1BD, REXO4, RFC1, RFC2, RFESD, RFPL4B, RFWD3, RFX1, RFX2, RFXANK, RGCC, RGS14, RHAG, RHBDD1, RHBDD2, RHOBTB3, RHOC, RHOF, RHOT1, RHOT2,
RHPN2, RIC8A, RIC8B, RICTOR, RIF1, RING1, RINT1, RIPK1, RIPOR3, RITA1, RMDN1, RMND5B, RMP24, RN7SK, RN7SKP168, RN7SKP175, RN7SKP192, RN7SKP4, RN7SL2, RN7SL443P, RN7SL521P, RN7SL525P, RN7SL832P, RNA5SP146, RNA5SP324,
RNA5SP493, RNA5SP96, RND2, RNF10, RNF103, RNF103-CHMP3, RNF11, RNF121, RNF123, RNF14, RNF141, RNF145, RNF166, RNF168, RNF169, RNF187, RNF19A, RNF214, RNF216P1, RNF220, RNF43, RNF7, RNF8, RNH1, RNPEP,
RNPEPL1, RNPS1, RNU1-1, RNU1-108P, RNU1-148P, RNU1-19P, RNU1-38P, RNU1-67P, RNU11, RNU12, RNU2-63P, RNU4-1, RNU4-2, RNU4ATAC, RNU5A-1, RNU5A-8P, RNU5B-1, RNU5D-1, RNU5E-4P, RNU5E-6P, RNU6-1039P, RNU6-1160P, RNU6-1216P, RNU6-169P, RNU6-218P,
RNU6-800P, RNU6-9, RNU7-1, RNU7-27P, RNVU1-14, RNVU1-15, RNVU1-18, RNVU1-19, RNVU1-2, RNVU1-21, RNVU1-22, RNVU1-23, RNVU1-26, RNVU1-27, RNVU1-28, RNVU1-2A, RNVU1-3, RNVU1-31, RNVU1-34, RNVU1-4, RNVU1-6, RNY3P11, RO60, ROBO3, ROPN1L,
RPA3, RPAP3, RPL10, RPL10A, RPL11, RPL12, RPL13, RPL13A, RPL13P5, RPL14, RPL15, RPL17P41, RPL22, RPL23AP77, RPL27, RPL28, RPL3, RPL31, RPL32P3, RPL35A, RPL36, RPL36A, RPL36A-HNRNPH2, RPL36AL, RPL37A,
RPL37A-DT, RPL38, RPL41, RPL6, RPL7, RPL7A, RPL8, RPL9, RPLP1, RPPH1, RPRD1B, RPS12, RPS15A, RPS16, RPS18, RPS20, RPS23, RPS26, RPS27, RPS27L, RPS28, RPS2P36, RPS3, RPS3A, RPS4X,
RPS4XP16, RPS6KA5, RPS6KB2, RPS8, RPS9, RPSA, RPSAP31, RPUSD2, RRAGC, RRAGC-DT, RREB1, RRM2, RRP1, RRP15, RRP1B, RRP36, RRS1, RRS1-DT, RSAD1, RSBN1, RSF1, RSPH14, RSRC1, RSU1, RTL8A,
RTN2, RTN3, RTN4, RTN4R, RUFY3, RUNX1T1, RWDD1, RWDD3, RWDD3-DT, S100A1, S100A13, S100A16, S100A2, S100PBP, S100Z, SAAL1, SAC3D1, SACK1A, SACK1D, SACK1E, SAE1, SAMD4A, SAMD4B, SAMMSON, SAMSN1,
SAMSN1-AS1, SAR1A, SAR1B, SARAF, SARNP, SARS1, SART1, SAT1, SAT1-DT, SAV1, SBDS, SBF2, SCAF4, SCAI, SCAND1, SCAND3, SCAP, SCARNA16, SCARNA2, SCMH1, SCN4B, SCP2, SCPEP1, SCRIB, SDAD1,
SDC4, SDCBP, SDE2, SDHAF2, SDHAF3, SDK1, SEC11C, SEC13, SEC14L1, SEC14L4, SEC22B, SEC22C, SEC61A1, SEC62, SEC63, SELENOH, SELENOP, SELENOT, SEM1, SEPTIN7, SEPTIN7-DT, SEPTIN7P13, SERP1, SERPINB6, SERPINB9,
SERTAD1, SERTAD2, SERTAD3, SESN2, SET, SETD1B, SETD4, SETD9, SETDB1, SETX, SF1, SF3A3, SF3B5, SF3B6, SFI1, SFPQ, SFSWAP, SFT2D2, SFT2D3, SFTA2, SFXN5, SGF29, SGK1, SGMS1, SGPL1,
SH2B1, SH2B3, SH3BP5, SH3GL1, SH3GLB1, SHARPIN, SIK2, SIL1, SINHCAF, SIRT1, SIRT6, SIX5, SKIC3, SKIDA1, SKP1, SLAIN2, SLBP, SLC14A1, SLC16A1, SLC18B1, SLC19A2, SLC1A5, SLC20A2, SLC22A4, SLC24A1,
SLC25A16, SLC25A25, SLC25A3, SLC25A33, SLC25A37, SLC25A4, SLC25A40, SLC25A5, SLC25A5-AS1, SLC25A51, SLC26A2, SLC27A3, SLC27A5, SLC29A1, SLC2A1, SLC2A1-DT, SLC2A3, SLC30A5, SLC30A6, SLC30A6-DT, SLC35A3, SLC35A4, SLC35B2, SLC35F5, SLC37A4,
SLC38A1, SLC38A2, SLC38A2-AS1, SLC38A8, SLC39A13, SLC39A3, SLC39A7, SLC39A9, SLC3A2, SLC40A1, SLC44A1, SLC45A4, SLC48A1, SLC4A2, SLC50A1, SLC5A3, SLC66A1, SLC6A6, SLC6A8, SLC71A1, SLC7A11, SLC7A5, SLC7A6OS, SLC9A1, SLX4IP,
SLX9, SMAP2, SMARCD1, SMARCD2, SMCHD1, SMG7, SMG7-AS1, SMIM19, SMIM20, SNAI1, SNAP47, SNAPC5, SND1, SNHG1, SNHG11, SNHG12, SNHG15, SNHG17, SNHG19, SNHG20, SNHG25, SNHG26, SNHG29, SNHG3, SNHG4,
SNHG5, SNHG7, SNORA13, SNORA16A, SNORA26, SNORA50C, SNORA57, SNORD101, SNORD104, SNORD12C, SNORD13, SNORD15A, SNORD25, SNORD26, SNORD27, SNORD3D, SNORD3J, SNORD43, SNORD46, SNORD49A, SNORD54, SNORD55, SNORD59A, SNORD60, SNRNP27,
SNRNP40, SNRNP70, SNRPA1, SNRPA1-DT, SNRPB, SNRPB2, SNRPC, SNRPD1, SNTB2, SNX1, SNX18, SNX30, SNX30-DT, SNX9, SOCS2, SOCS2-AS1, SOCS3, SOCS3-DT, SOCS7, SOD1, SOD2, SORBS1, SOS1, SP1, SP3,
SPACA6, SPAST, SPATS2, SPC24, SPC25, SPDYC, SPI1, SPINK4, SPIRE2, SPMIP8, SPOCD1, SPPL2A, SPRED1, SPRED2, SPRY4, SPRYD4, SPTA1, SPTAN1, SPTB, SQSTM1, SRA1, SRD5A3-AS1, SREBF1, SRFBP1, SRGAP3,
SRGN, SRI, SRPK1, SRRM1, SRRM3, SRRT, SRSF3, SRSF5, SRSF6, SRSF7, SRXN1, SS18L2, SSBP1, SSBP2, SSBP3, SSNA1, SSR1, SSR3, SSR4P1, ST3GAL3, ST7-AS1, ST7-OT4, ST7L, STAG3L5P, STAM2,
STAR, STARD10, STARD7, STAT1, STAT2, STAT6, STAU2, STC2, STEAP3, STK11, STK17B, STK38, STMN1, STMN3, STMP1, STOML1, STOML2, STPG1, STRIP2, STX10, STX18, STX18-AS1, STX5, STX5-DT, STX6,
STXBP2, STXBP3, SUB1, SUDS3, SUGCT, SUGP1, SUMF2, SUMO1, SUPT5H, SYBU, SYCE2, SYMPK, SYN1, SYNCRIP, SYNRG, SYP, SYT5, SYT7, SZRD1, TACO1, TADA2A, TAF13, TAF1B, TAF1C, TAF1D,
TAF3, TAF4, TAF5, TAF5L, TAF6, TAF8, TAGLN2, TAL1, TAMM41, TANC1, TAOK2, TAOK3, TARS1, TARS3, TATDN2, TATDN3, TBC1D14, TBC1D19, TBC1D23, TBC1D31, TBC1D4, TBC1D5, TBCD, TBL1X, TBL1XR1,
TBL2, TBL3, TBPL1, TBX1, TBX18, TBX6, TBXAS1, TCEA1, TCEA2, TCEANC2, TCF25, TCFL5, TCP1, TCP11L2, TDRD7, TECPR1, TEFM, Telomerase-vert, TENT5C-DT, TERC, TES, TESMIN, TET1, TEX10, TEX2,
TEX264, TFAM, TFCP2, TFDP2, TFEB, TFIP11, TFIP11-DT, TFPI, TFR2, TFRC, TGFB1, TGIF1, TGILR, TGS1, THAP1, THAP12, THEM6, THRB, THUMPD1, THUMPD3, TIGAR, TIMCC, TIMELESS, TIMM10, TIMM17A,
TIMM29, TIMM44, TIMMDC1, TIPIN, TJAP1, TJP1, TJP3, TKFC, TKT, TLE2, TLK1, TLN2, TM2D3, TM4SF19-AS1, TM7SF2, TM9SF3, TMBIM1, TMBIM4, TMBIM6, TMC5-AS1, TMC6, TMC7, TMCC2, TMCC3, TMCO1,
TMED9, TMEM101, TMEM102, TMEM115, TMEM131, TMEM131L, TMEM134, TMEM135, TMEM138, TMEM14B, TMEM14C, TMEM160, TMEM165, TMEM167A, TMEM167B, TMEM198, TMEM201, TMEM203, TMEM209, TMEM217, TMEM242, TMEM245, TMEM248, TMEM25, TMEM263,
TMEM263-DT, TMEM267, TMEM35B, TMEM41A, TMEM41B, TMEM43, TMEM50B, TMEM59, TMEM63B, TMEM64, TMEM68, TMEM87B, TMEM9, TMEM91, TMEM9B, TMPOP2, TMPPE, TMSB10, TMSB4X, TMTC3, TMX4, TNFRSF12A, TNFRSF1B, TNFSF9, TNIK,
TNPO1, TNPO3, TNRC18, TNRC6B, TNRC6C, TNRC6C-AS1, TNS1, TOB1, TOB1-AS1, TOB2, TOLLIP, TOLLIP-DT, TOMM5, TOP1, TOP2A, TOP2B, TOP3B, TOR1A, TOR1AIP1, TOR1B, TOR2A, TP53, TP53BP2, TPCN1, TPI1,
TPI1P2, TPK1, TPM1, TPM3, TPM4, TPRN, TPTEP1, TPX2, TRADD, TRAF3IP2-AS1, TRAF4, TRAF6, TRAF7, TRAK2, TRAM2, TRAM2-AS1, TRAP1, TRAPPC14, TRAPPC3, TREML2, TRGV7, TRIAP1, TRIB1, TRIB3, TRIM25,
TRIM28, TRIM29, TRIM33, TRIM46, TRIM52, TRIM56, TRIM58, TRIM6, TRIM6-TRIM34, TRIP13, TRIP4, TRIR, TRIT1, TRMT1, TRMT2A, TRMT44, TRMU, TRNT1, TRPC4AP, TRPM4, TRPV2, TRUB2, TSC1, TSC22D2, TSEN15,
TSEN54, TSFM, TSHZ1, TSKU, TSKU-AS1, TSLIG3B, TSLIG3C, TSN, TSNAXIP1, TSPAN10, TSPAN17, TSPAN4, TSPYL2, TSR2, TSR3, TSSK6, TTC17, TTC21A, TTC33, TTC36-AS1, TTC39A, TTC4, TTC41P, TTF1, TTI2,
TTL, TUBA1B, TUBA1C, TUBA3FP, TUBB2A, TUBB4B, TUFT1, TUT1, TVP23B, TXN, TXNDC11, TXNDC2, TXNDC9, TXNIP, TXNL4B, TXNRD2, TYRO3, U2SURP, U2SURP-AS1, U47924.1, UBA2, UBA52, UBA7, UBAC2, UBAC2-AS1,
UBALD1, UBALD2, UBAP1, UBAP2L, UBASH3A, UBB, UBC, UBE2E3, UBE2G2, UBE2J1, UBE2J2, UBE2K, UBE2L3, UBE2M, UBE2O, UBE2T, UBE2V1P4, UBE2V2, UBE2W, UBE2Z, UBE3D, UBE4A, UBFD1, UBN1, UBP1,
UBR3, UBR4, UBTF, UBXN10, UBXN10-AS1, UBXN2A, UBXN6, UCHL5, UFD1, UFL1, UFSP1, UGCG, UGP2, UIMC1, ULK1, UMAD1, UNC13D, UNC45A, UNC50, UQCC1, UQCC5, UQCC6, UQCRC2, UQCRH, URB2,
UROD, UROS, USF2, USP1, USP10, USP12, USP14, USP20, USP21, USP28, USP3, USP30, USP32, USP33, USP35, USP47, USP53, USP6NL, USP9X, USPL1, UTP4, UTS2B, VAC14, VAMP1, VAMP2,
VAMP4, VAPA, VARS1, VARS2, VASP, VCP, VCPIP1, VDAC1P13, VDAC2, VEGFA, VILL, VIM, VIPAS39, VIRMA, VIRMA-DT, VMA22, VMP1, VPS13D, VPS25, VPS28, VPS33B, VPS33B-DT, VPS37D, VPS39, VPS4A,
VPS51, VPS52, VPS72, VRK1, VRTN, VSIR, VTA1, VTRNA1-1, VTRNA1-3, VWA7, WARS2, WASHC3, WBP2, WDR11, WDR11-DT, WDR13, WDR27, WDR31, WDR36, WDR4, WDR45B, WDR47, WDR53, WDR70, WDR81,
WDSUB1, WDTC1, WEE2-AS1, WIZ, WNK4, WRAP53, WTAP, WWC2-AS1, XAB2, XBP1, XNDC1N, XPO1, XPO5, XPOT, XRCC4, XRCC6, XRN2, XTBD1, XXYLT1, YARS1, YIF1B, YIPF2, YJU2, YPEL1, YPEL4,
YTHDC1, YTHDF2, YWHAZ, YY1, Y_RNA, Z93241.1, Z93930.2, Z94721.1, Z99572.1, ZAR1L, ZBED6, ZBED8L, ZBTB10, ZBTB17, ZBTB3, ZBTB35, ZBTB37, ZBTB4, ZBTB40, ZC2HC1C, ZC3H12A, ZC3H18, ZC3H3, ZC3H6, ZC3HAV1,
ZC3HC1, ZCCHC17, ZCCHC8, ZCRB1, ZCWPW1, ZDHHC14, ZDHHC4, ZDHHC8, ZEB2, ZEB2-AS1, ZER1, ZFAND1, ZFAND5, ZFAS1, ZFAT, ZFP36, ZFP36L2, ZFR, ZFYVE21, ZGPAT, ZKSCAN2, ZKSCAN2-DT, ZKSCAN5, ZKSCAN8, ZMIZ1,
ZMIZ1-AS1, ZMIZ2, ZMYM1, ZNF10, ZNF107, ZNF138, ZNF143, ZNF143-AS1, ZNF165, ZNF184, ZNF2, ZNF202, ZNF205, ZNF207, ZNF213-AS1, ZNF221, ZNF271P, ZNF280A, ZNF280B, ZNF3, ZNF333, ZNF34, ZNF341-AS1, ZNF343, ZNF354A,
ZNF367, ZNF385A, ZNF391, ZNF394, ZNF397, ZNF398, ZNF425, ZNF428, ZNF440, ZNF451, ZNF501, ZNF513, ZNF514, ZNF517, ZNF524, ZNF574, ZNF580, ZNF581, ZNF593, ZNF598, ZNF609, ZNF621, ZNF622, ZNF627, ZNF628,
ZNF638, ZNF652-AS1, ZNF669, ZNF687, ZNF688, ZNF691, ZNF691-DT, ZNF692, ZNF692-DT, ZNF700, ZNF706, ZNF721, ZNF74, ZNF740, ZNF746, ZNF76, ZNF768, ZNF774, ZNF775, ZNF786, ZNF789, ZNF805, ZNF843, ZNF891, ZNF92,
ZNFX1, ZNHIT2, ZNHIT3, ZPR1, ZRANB2, ZRANB2-DT, ZSCAN16-AS1, ZSCAN30, ZSCAN31, ZSCAN9, ZSWIM9, ZYG11A, ZYG11B, ZZEF1, ZZZ3
